Organism: Homo sapiens
Source: miEAA, miRPathDB GO Biological process mature

microRNAs (1):
- hsa-miR-29c-3p

microRNA set: protein trimerization
